Organism: Mus musculus
Source: DIANA-TarBase v9

Targets supported by HITS-CLIP (16):
Egfr, Ddx3y, Tmem109, Bpnt2, Lamc1, Tmem222, Mier2, Hycc2, Usp14, Lemd3, Aak1, B4galt1, Zfhx3, Ei24, Btg2, Arf3

microRNA: mmu-miR-499-3p
